Organism: Mus musculus
Source: Alliance of Genome Resources curated wild-type expression
Aspect: anatomical structure

Genes expressed here (6):
- Chat (choline O-acetyltransferase): (TS26, immunohistochemistry) PMID:7903221
- Fgf1 (fibroblast growth factor 1): (TS22, RNA in situ) PMID:16123981
- Mir218-1 (microRNA 218-1): (TS23, RNA in situ) PMID:21267068
- Mir218-2 (microRNA 218-2): (TS23, RNA in situ) PMID:21267068
- Ncbp2as2 (Ncbp2 antisense 2 (head to head)): (TS23, RNA in situ) PMID:21267068
- Zdhhc2 (zinc finger, DHHC domain containing 2): (TS23, RNA in situ) PMID:21267068

Structure: abducens nerve
Identifier: EMAPA:18216
Parent terms: is a cranial nerve
